Alytes obstetricans: curated Gene Ontology annotations
Source: UniProt-GOA
Evidence codes: EXP inferred from experiment; ISS sequence or structural similarity

extracellular region (cellular component, GO:0005576)
- P0DQW5 (Alyteserin-2a): located in, EXP PMID:19463738
- P0DQW2 (Alyteserin-1a): located in, EXP PMID:19463738
- H0USY4 (Alyteserin-1c): located in, EXP PMID:19463738
- P0DQW4 (Alyteserin-1d): located in, ISS
- P0DQW6 (Alyteserin-2b): located in, EXP PMID:19463738
- P0DQW3 (Alyteserin-1b): located in, ISS
- P0DQW7 (Alyteserin-2c): located in, EXP PMID:19463738
